pitavastatin
Homo sapiens, Probes & Drugs

Targets (6):
- HMGCR (3-hydroxy-3-methylglutaryl-CoA reductase): inhibitor; biochemical pActivity 5.05; drug target
- ITGAL (integrin subunit alpha L): negative allosteric modulator
- NR1I2 (nuclear receptor subfamily 1 group I member 2): biochemical pActivity 4.7
- NR4A2 (nuclear receptor subfamily 4 group A member 2): biochemical pActivity 6.92; cellular pActivity 6.92
- PDE4D (phosphodiesterase 4D): biochemical pActivity 6.1
- RXRA (retinoid X receptor alpha): biochemical pActivity 4.88
